NON RARE IN EUROPE: Barrett esophagus ORPHA:1232
Homo sapiens, Enrichr library Orphanet Augmented 2021

Set type: genes associated with a disease
Resource: http://www.orphadata.org/

Genes (103):
NAALADL2, DAB2, COL15A1, SLC35F5, IGF1, KCNE4, CCDC122, CCDC90B, CLIC2, CLN5, FER, SYNPO2, ZBTB20, OGN, EEA1, DTWD1, C1S, INMT, FKBP7, FILIP1L, SAR1B, MSR1, FAP, PLA2R1, ABCA6,
MFAP5, CHD9, CYP20A1, DNAJB4, NEXN, TM2D1, UGGT2, ZNF280D, ASPN, CCDC80, ZNF442, KANSL1L, HTRA4, FGGY, EVI5, ECM2, STAM2, PRELP, PLEKHA3, CALCRL, ANGPT2, ABI3BP, ITGA1, GALNT15, TFPI,
CALHM5, ABCC9, CPM, DCN, GREM1, PLN, EMCN, CTHRC1, CCDC102B, TRIP11, ANGPTL1, OMD, LAMA4, ALG11, CPED1, PRRX1, ADGRL4, ABCA8, NOX4, CCDC91, SFRP4, ADAM32, ITGA11, SDCCAG8, RFTN2,
USP8, DIPK2B, C1QTNF7, ITGBL1, FNDC3B, RBMS3, SUGT1, COL8A1, HTR2B, COL10A1, POLK, HERC4, SLC38A6, LAMA2, FAM20A, COL1A2, PDGFRA, GPNMB, HOOK3, PEAK1, ASCC1, COL6A3, GANC, GTF2H5, ADAMTS4,
ABCA9, STK3, NRP1
